Organism: Sus scrofa
Source: Gene Ontology annotations
Aspect: biological process
Evidence codes: IEA electronic annotation

Genes annotated directly (1):
- MPI (mannose phosphate isomerase): involved in, IEA

GO term: mannose to fructose-6-phosphate catabolic process
The chemical reactions and pathways in which mannose, the aldohexose manno-hexose, is converted to fructose-6-phosphate.
Identifier: GO:0061611
Synonyms: mannose metabolism to fructose-6-phosphate
Parent terms: is a fructose 6-phosphate metabolic process; is a mannose catabolic process
